Organism: Mus musculus
Source: MSigDB 2026.2.Mm, Mammalian Phenotype Ontology

Members (5):
Pkn1, Nfkbia, Otud7b, Sppl2a, Cd22

Gene set: MP_ABNORMAL_ACTIVATION_INDUCED_B_CELL_APOPTOSIS
any anomaly in the process in which B cell apoptosis occurs upon engagement of either the B cell receptor or CD40, but not both; the engagement leads to expression of fas or related receptors that make the B cell susceptible to fas-ligand mediated death
Exact source: MP:0010669
